IRF5 (interferon regulatory factor 5)
Homo sapiens, ChEA3 tissue library, circulatory

Content: genes co-expressed with the factor in samples of this tissue

Co-expressed genes (300):
CYP27B1, SLC25A33, ISG20, LTA, TRAF1, NFKBIE, ATF3, HERC5, TRIM36, DNTTIP2, ARHGAP45, TM4SF19, DHDH, PTPN7, RNF114, MKNK1, ELOVL7, PUS1, TAF4B, NEURL3, PPP1R15A, TNF, GRHL1, ZNF600, NDUFAF6,
MREG, EBI3, CHKA, AMH, NXT1, TRA2B, SLC15A3, OVOL1, SEC11C, HAUS8, ILKAP, GGNBP2, FBXO6, ENDOU, ZNF296, KRT17, RELB, RCL1, EAF2, KLF6, DDN, STX11, MED10, DBNDD2, ZP3,
RSPH4A, UPF3B, SUPV3L1, BTG3, MT1M, DDX59, SYP, DNAJC2, CLN6, IL36G, LAT, RPP21, LAT2, BRIX1, CSRNP1, DNAJB6, PMAIP1, DPH1, PRR22, ISG15, NMB, MX2, SFMBT1, RBBP6, CXorf38,
NDUFB4P11, ANKLE2, BID, ZBTB2, BIRC3, MS4A4A, CMC2, GCHFR, PLBD1, KLF10, AKR7L, PSMB9, COA7, OASL, KLRC2, CDH16, WAS, ZNF335, VMO1, MT1F, SLC25A19, SERTAD1, NFKBID, NCBP2AS2, HCAR3,
TTLL6, UPP1, GGTA1P, FCGR2B, PDCD2L, KMO, NOL7, RP11-55J15.2, SLAMF7, TFAP2E, PLA2G7, LCP2, PTRH2, CA2, NXF1, SLC12A7, IRAK2, ZFAND2A, DDIT3, USP36, SNRPA1, NGDN, YY1AP1, CD300LB, RP9,
IGSF6, ABHD3, C1QA, HOXB9, OSER1, NUP210, MT1P3, KLHDC4, TRIM14, PLEKHG4B, EPSTI1, SNX10, RP1-228P16.1, SP110, ZNF177, MTG2, MROH6, EIF4A3, PNPT1, IFIT2, CCRL2, RRP1, HMGB1P3, E2F6, NFKBIB,
PALB2, CCDC152, NLGN3, HLA-DMB, PSME2, ARRB2, ADAP2, RNPS1, TRIB1, IRF7, NSUN4, OTULINL, EMBP1, SLC22A1, SGF29, CDC14A, S100A3, THEMIS2, BUD23, IRF8, CD53, MFSD2A, BAG1, PDRG1, IFRD1,
TM4SF19-DYNLT2B, CKLF, MT1X, LLPH, RHEX, IL18, GRIN2C, SLCO4A1, TMIE, IL2RG, RSAD2, WHAMM, NFKBIA, SLAMF6, OGFRL1, PRSS16, SNRPGP14, MRPL36, ZRSR2, DDX27, TRMT61A, RCSD1, IL17C, IFIH1, CTSS,
ZNF781, RPS6KA1, PLSCR1, ZSCAN25, TDO2, FAM209A, C16orf46, SNAPC1, HLA-DOB, GADD45B, GALR2, UNC5CL, CTAGE8, RYBP, AOC2, BTC, CCR5, FCER1G, RP11-465B22.3, TPM3P9, OGFR, NCF4, TENT4A, NSUN2, GET4,
CKS2, TYROBP, STOX1, RBM28, LRRC69, HK3, THEMIS, RNASE6, YTHDC1, PSPC1, LY86, HLA-DRB1, TIFA, CCL18, ABT1, CCL3L3, ARTN, LILRB4, CCDC12, GNLY, FAM186B, RSL1D1, DHODH, N4BP1, MAPK8IP2,
CXCL2, PHF11, IL6R, CCDC59, TMIGD3, HLA-DMA, CLDN6, EGR4, LPAR2, KIRREL2, ACOT4, IFNLR1, RTP4, ICAM4, IER2, HLA-DRB3, SCIMP, SELE, TIMM8BP2, ANO9, PARP12, THUMPD2, FTLP8, YRDC, TMIGD2,
MNDA, SPP1, FOLR2, RP4-641G12.3, VAMP8, DNAJC8, TLR5, CMPK2, C19orf84, PAXIP1, SMTNL1, IL10RA, SNX15, TLCD3B, CD300LF, DLX2, SAMHD1, NDUFA9, RIGI, GNRHR2, GPATCH1, RMC1, EPC1, SGPP2, MMP7
